DNA repair
Arabidopsis thaliana, Gene Ontology annotations

The process of restoring DNA after damage. Genomes are subject to damage by chemical and physical agents in the environment (e.g. UV and ionizing radiations, chemical mutagens, fungal and bacterial toxins, etc.) and by free radicals or alkylating agents endogenously generated in metabolism. DNA is also damaged because of errors during its replication. A variety of different DNA repair pathways have been reported that include direct reversal, base excision repair, nucleotide excision repair, photoreactivation, bypass, double-strand break repair pathway, and mismatch repair pathway.

Identifier: GO:0006281
Parent terms: is a DNA metabolic process; is a DNA damage response
Child terms with annotated genes: single strand break repair (4); recombinational repair (110); DNA synthesis involved in DNA repair (4); base-excision repair (33); nucleotide-excision repair (51); pyrimidine dimer repair (7); mismatch repair (18); double-strand break repair (142); DNA alkylation repair (3); non-photoreactive DNA repair (2); interstrand cross-link repair (18); mitochondrial DNA repair (2); DNA replication proofreading (3); UV-damage excision repair (2); guanine deglycation (1); protein-DNA covalent cross-linking repair (1)
Aspect: biological process
Evidence codes: IBA biological aspect of ancestor; IC inferred by curator; IDA direct assay; IEA electronic annotation; IEP expression pattern; IGI genetic interaction; IMP mutant phenotype; NAS non-traceable author statement; TAS traceable author statement

Genes annotated directly (83):
- ALKBH2 (oxidoreductase, 2OG-Fe(II) oxygenase family protein): acts upstream of or within, IDA PMID:22532610 | involved in, IEA
- ARP (apurinic endonuclease-redox protein): involved in, IMP PMID:37278489; IEA
- ARP5 (actin-related protein 5): acts upstream of or within, IMP PMID:19679120
- ASHH1 (SET domain group 26): acts upstream of or within, IMP PMID:22170978
- AT1G08390 (recQ-mediated instability-like protein): acts upstream of or within, IMP PMID:27760121
- AT1G11060 (WAPL (Wings apart-like protein regulation of heterochromatin) protein): involved in, IMP PMID:26813623; IEA
- AT1G15940 (Tudor/PWWP/MBT superfamily protein): acts upstream of or within, IGI with AT1G15940, AT1G77600, AT4G31880, AT5G47690 PMID:26648949 | involved in, IMP PMID:26648949; IEA
- AT1G18090 (5'-3' exonuclease family protein): involved in, IBA; IEA
- AT1G29850 (double-stranded DNA-binding family protein): acts upstream of or within, IMP PMID:26884483
- AT1G49980 (DNA/RNA polymerases superfamily protein): involved in, IDA PMID:15200644; IDA PMID:17550419; IEA
- AT1G55915 (zinc ion binding protein): acts upstream of or within, IMP PMID:30760561 | involved in, IBA
- AT1G61030 (WAPL (Wings apart-like protein regulation of heterochromatin) protein): involved in, IMP PMID:26813623; IEA
- AT1G77600 (ARM repeat superfamily protein): involved in, IMP PMID:26648949; IEA
- AT1G79950 (RAD3-like DNA-binding helicase protein): involved in, IMP PMID:25516598; IMP PMID:25595823
- AT1G80810 (Tudor/PWWP/MBT superfamily protein): involved in, IMP PMID:26648949; IEA
- AT2G01440 (DEAD/DEAH box RNA helicase family protein): acts upstream of or within, IMP PMID:26462909 | involved in, IEA; IBA
- AT2G28130 (actin protein 2/3 complex subunit-like protein): acts upstream of or within, IMP PMID:24207055
- AT3G14890 (phosphoesterase): acts upstream of or within, IGI with AT4G36050 PMID:30135084
- AT3G48900 (single-stranded DNA endonuclease family protein): involved in, IMP PMID:26704385; IBA
- AT4G31880 (transcriptional regulator): acts upstream of or within, IGI with AT1G15940, AT1G77600, AT4G31880, AT5G47690 PMID:26648949 | involved in, IMP PMID:26648949; IEA
- AT4G36050 (endonuclease/exonuclease/phosphatase family protein): acts upstream of or within, IGI with AT3G14890 PMID:30135084 | involved in, IEA
- AT5G47690 (binding protein): acts upstream of or within, IGI with AT1G15940, AT1G77600, AT4G31880, AT5G47690 PMID:26648949 | involved in, IMP PMID:26648949; IEA
- ATCSA-1 (Transducin/WD40 repeat-like superfamily protein): acts upstream of or within, IMP PMID:20128879 | involved in, IMP PMID:20128879
- ATM (Serine/Threonine-kinase ATM-like protein): acts upstream of or within, IMP PMID:12509526 | involved in, IEA
- ATR (Ataxia telangiectasia-mutated and RAD3-like protein): acts upstream of or within, IGI with ATR PMID:18435824 | involved in, IBA
- ATWHY2 (WHIRLY 2): acts upstream of or within, IMP PMID:20551348 | involved in, IMP PMID:20551348; IBA; IEA
- AXR1 (NAD(P)-binding Rossmann-fold superfamily protein): acts upstream of or within, IMP PMID:18434413
- BARD1 (breast cancer associated RING 1): acts upstream of or within, IMP PMID:16957774 | involved in, IEA
- BRCA1 (breast cancer susceptibility1): acts upstream of or within, IMP PMID:16957774; IMP PMID:20817926 | involved in, IEA
- BRCC36A (Mov34/MPN/PAD-1 family protein): acts upstream of or within, IMP PMID:20817926 | involved in, IEA
- BRCC36B (Mov34/MPN/PAD-1 family protein): acts upstream of or within, IMP PMID:20817926 | involved in, IEA
- CEN2: acts upstream of or within, IDA PMID:16786311
- CHC1 (SWIB/MDM2 domain superfamily protein): acts upstream of or within, IMP PMID:22170978
- CHR8 (chromatin remodeling 8): acts upstream of or within, IMP PMID:16547115 | involved in, IEA
- CKA1 (casein kinase alpha 1): acts upstream of or within, IDA PMID:22487192
- CKA2 (casein kinase II, alpha chain 2): acts upstream of or within, IDA PMID:22487192
- CKA3 (Protein kinase superfamily protein): acts upstream of or within, IDA PMID:22487192
- COP1 (Transducin/WD40 repeat-like superfamily protein): acts upstream of or within, IMP PMID:18434413
- CTF7 (protein CTF7): involved in, IMP PMID:26813623
- CUL4 (cullin4): acts upstream of or within, IMP PMID:18434413
- DDB2 (damaged DNA binding 2): acts upstream of or within, IMP PMID:20128879 | involved in, IEA; IBA
- DET1 (light-mediated development protein 1 / deetiolated1 (DET1)): acts upstream of or within, IMP PMID:18434413
- DML1 (demeter-like 1): acts upstream of or within, IMP PMID:12526807 | involved in, IEA
- DUT1 (DUTP-PYROPHOSPHATASE-LIKE 1): acts upstream of or within, IMP PMID:20227352
- emb2411 (DNA replication helicase): involved in, IMP PMID:26951435; IEA
- EMB2775 (ATPase family associated with various cellular activities (AAA)): involved in, IBA; IEA
- EME1A (essential meiotic endonuclease 1A): acts upstream of or within, IDA PMID:19339504 | involved in, IEA
- EME1B (essential meiotic endonuclease 1B): acts upstream of or within, IDA PMID:19339504 | involved in, IEA
- FVE (Transducin family protein / WD-40 repeat family protein): acts upstream of or within, IMP PMID:22170978
- HAM1: acts upstream of or within, IMP PMID:22170978 | involved in, IEA
- HAM2: acts upstream of or within, IMP PMID:22170978 | involved in, IEA
- KU70 (ATP-dependent DNA helicase 2 subunit Ku70-like protein): acts upstream of or within, TAS PMID:16396834 | involved in, IEA
- KU80 (Ku80 family protein): acts upstream of or within, TAS PMID:16396834
- LIG6 (DNA LIGASE 6): acts upstream of or within, IMP PMID:20584150 | involved in, IMP PMID:20584150; IEA
- MMH-1 (MUTM homolog-1): acts upstream of or within, IDA PMID:11272725; IDA PMID:9819050 | involved in, IEA
- MUS81 (Restriction endonuclease, type II-like superfamily protein): acts upstream of or within, IMP PMID:16945961 | involved in, IMP PMID:17696612; IMP PMID:26704385
- NAP1;1 (nucleosome assembly protein1;1): acts upstream of or within, IGI with NAP1;2, NAP1;3 PMID:19228338
- NAP1;2 (nucleosome assembly protein 1;2): acts upstream of or within, IGI with NAP1;1, NAP1;3 PMID:19228338
- NAP1;3 (nucleosome assembly protein 1;3): acts upstream of or within, IGI with NAP1;2, NAP1;1 PMID:19228338
- OGG1 (8-oxoguanine-DNA glycosylase 1): acts upstream of or within, IDA PMID:12627976 | involved in, IEA
- PARP1 (poly(ADP-ribose) polymerase 2): acts upstream of or within, IEP PMID:11523787
- RAD51B (DNA repair (Rad51) family protein): acts upstream of or within, IMP PMID:15686518 | involved in, IEA
- RAD51D (DNA repair RAD51-like protein): acts upstream of or within, IMP PMID:17360504 | involved in, IEA
- RAD52-1 (cobalt ion binding protein): acts upstream of or within, IMP PMID:22762281
- RECQ4A (DNA helicase (RECQl4A)): involved in, IMP PMID:16146519; IMP PMID:18000056; IEA
- RECQL2 (RECQ helicase L2): acts upstream of or within, IC PMID:18419780 | involved in, IEA
- RECQSIM (RECQ helicase SIM): involved in, IDA PMID:16371241
- REV3 (recovery protein 3): acts upstream of or within, IDA PMID:12953110 | involved in, IEA
- RNR2A (ribonucleotide reductase 2A): acts upstream of or within, TAS PMID:16399800
- RPA2 (replicon protein A2): acts upstream of or within, IMP PMID:16271867; IMP PMID:16271868 | involved in, IEA
- RPA70B (RPA70-kDa subunit B): acts upstream of or within, TAS PMID:15978034 | involved in, IEA
- SNM1 (DNA repair metallo-beta-lactamase family protein): acts upstream of or within, IMP PMID:15448639
- SRP2 (serpin 2): acts upstream of or within, IMP PMID:19426562 | involved in, IEA
- SRP3 (serpin 3): acts upstream of or within, IMP PMID:19426562 | involved in, IEA
- TDP1 (tyrosyl-DNA phosphodiesterase-like protein): involved in, NAS PMID:22214184; IEA; IBA
- TOP3A (topoisomerase 3alpha): acts upstream of or within, IMP PMID:19096507 | involved in, IBA
- TSO2 (Ferritin/ribonucleotide reductase-like family protein): acts upstream of or within, TAS PMID:16399800
- UNG (uracil dna glycosylase): involved in, IMP PMID:37278489; IEA
- UVH1 (Restriction endonuclease, type II-like superfamily protein): acts upstream of or within, IEP PMID:15053760
- UVH6 (RAD3-like DNA-binding helicase protein): acts upstream of or within, IMP PMID:12857822
- WHY1 (ssDNA-binding transcriptional regulator): acts upstream of or within, IMP PMID:21911368 | involved in, NAS PMID:20551348; IBA; IEA
- WHY3 (ssDNA-binding transcriptional regulator): acts upstream of or within, IMP PMID:21911368 | involved in, NAS PMID:20551348; IBA; IEA
- XRI1 (x-ray induced transcript 1): acts upstream of or within, IMP PMID:19187040

Genes annotated directly: involved in, IBA (31):
RFC2 AT2G32000 UBC1 AT3G20010 CHR24 EMB1968 AT4G24790 STI EDA16 RAD5 AT1G14460 AT4G30825 UBC3 UBC2 AT1G50410 AT3G54460 AT5G07810 AT5G45720 RFC3 CHR18 AT3G42660 AT1G01880 INO80 AT5G05130 AT5G26680
AT5G43530 REV7 ATIM AT3G16600 AT4G18820 AT1G29630

Genes annotated directly: involved in, IEA (72):
AT5G57970 AT4G19130 ERCC1 AT5G07400 AT1G15970 AT3G12710 REV1 ASG3 RECA2 AT5G10950 AT4G14970 ATNTH1 Pol{lambda} FANCM AT3G09100 RAD4 RECA3 AT2G30350 RPA32B POLH AT1G75230 AT4G12740 NTH2 DMC1 DME
ATLIG4 BRCA2(IV) XRCC2 AT3G07930 AT3G48425 AT3G32920 TIL2 RPA70D AT1G62170 AT1G80850 AT3G47830 AT3G12040 BRCA2B LIG1 CCP3 XRCC3 AT2G26390 RAD50 CRY3 AT3G52630 AT1G78790 AT1G19480 AT1G64010 TIL1 AT4G18590
DML3 RPA70C RFC1 AT1G13635 AT1G49250 GTF2H2 AT1G75090 RECA1 emb1379 GR1 AT3G50880 AT5G49110 RECQ4B AT5G44680 AT5G50340 RAD51C RAD51 UVH3 AT2G47210 PHR1 DML2 RPA1A

Genes annotated directly: involved in, IEA; IBA (5):
- AT3G20760 (Nse4, component of Smc5/6 DNA repair complex)
- AT1G77620 (P-loop containing nucleoside triphosphate hydrolases superfamily protein)
- AT1G51130 (Nse4, component of Smc5/6 DNA repair complex)
- RAD9 (cell cycle checkpoint control protein family)
- ATRAD17 (RADIATION SENSITIVE 17)

Complexes and other annotated entities (3):
- WHY3 complex: involved in, NAS PMID:20551348
- WHY2 complex: involved in, IMP PMID:20551348
- WHY1 complex: involved in, NAS PMID:20551348

Further genes annotated to more specific terms (147):
APTX ARP9 ASF1B AT1G05120 AT1G11800 AT1G12400 AT1G18340 AT1G19025 AT1G19750 AT1G20720 AT1G20750 AT1G24290 AT1G27880 AT1G31760 AT1G34770 AT1G48360 AT1G52950 AT1G55750 AT1G56310 AT1G61410 AT1G62886 AT1G65070 AT2G05642 AT2G06040 AT2G25100
AT2G26470 AT2G33640 AT2G36110 AT2G45700 AT3G11770 AT3G12410 AT3G12430 AT3G12440 AT3G12460 AT3G12470 AT3G23255 AT3G60310 AT3G61420 AT3G61800 AT3G62320 AT4G02110 AT4G05360 AT4G13885 AT4G15475 AT4G17020 AT4G23440 AT4G29560 AT4G32700 AT5G03450 AT5G03750
AT5G06450 AT5G08110 AT5G16090 AT5G21900 AT5G22470 AT5G24275 AT5G39770 AT5G44010 AT5G48350 AT5G50930 AT5G54090 AT5G56220 AT5G60370 AT5G63690 AT5G63960 AT5G65740 ATMND1 ATSPO11-1 ATXRCC1 CDC45 DJ1D DSS1(I) DSS1(V) ELF7 EMB2773
ETL1 FAS1 FAS2 GMI1 HPY2 ICU2 MCM2 MCM3 MCM4 MCM5 MCM6 MCM8 MCM9 MIM MLH1 MLH3 MRE11 MSH1 MSH2 MSH3 MSH4 MSH5 MSH6 MSH7 NAP1;4
NBS1 NRP1 NRP2 NRPB9A NRPB9B PARP2 PCNA1 PCNA2 PHR2 PMS1 POLD3 POLD4 POLGAMMA1 POLGAMMA2 PPX1 PPX2 PRL PSF2 RAD23A RAD23B RAD23C RAD23D RAD52-2 RAD54 RECQI1
RecQl3 RHL2 RMI1 SDS SGA2 SLD5 SMC5 SMC6A SPO11-2 SRS2 SSN2 SWI2 SYN2 SYN3 SYN4 TK1a TSK UVR3 WRNEXO XPB1 XPB2 XRCC4
